alopecia areata
Mus musculus, Rat Genome Database disease ontology annotations

An autoimmune disease resulting in the loss of hair on the scalp and elsewhere on the body initially causing bald spots.

Identifier: DOID:986
Synonyms: alopecia circumscripta; circumscribed alopecia
Parent terms: is a autoimmune disease of skin and connective tissue; is a alopecia
Child terms with annotated genes: diffuse alopecia areata (7)
Evidence codes: IAGP association of genotype and phenotype; IMP mutant phenotype; ISO sequence orthology

Genes annotated directly (31):
- Cchcr1 (coiled-coil alpha-helical rod protein 1): IAGP from MouseDO
- Ctla4 (cytotoxic T-lymphocyte-associated protein 4): ISO from CTD PMID:20596022 | susceptibility, ISO PMID:23567921
- Cxcl10 (C-X-C motif chemokine ligand 10): ISO from CTD PMID:22358057
- Cxcl9 (C-X-C motif chemokine ligand 9): ISO from CTD PMID:22358057
- Cxcr3 (C-X-C motif chemokine receptor 3): ISO from CTD PMID:22358057
- Dnmt1 (DNA methyltransferase 1): ISO PMID:21936853
- Ehmt2 (euchromatic histone lysine N-methyltransferase 2): ISO PMID:21936853
- H2-Aa (histocompatibility 2, class II antigen A, alpha): susceptibility, ISO PMID:16231148
- H2-Ab1 (histocompatibility 2, class II antigen A, beta 1): susceptibility, ISO PMID:16231148
- Hdac1 (histone deacetylase 1): ISO PMID:21936853
- Hdac2 (histone deacetylase 2): ISO PMID:21936853
- Hdac7 (histone deacetylase 7): ISO PMID:21936853
- Ikzf4 (IKAROS family zinc finger 4): ISO from CTD PMID:20596022
- Il18 (interleukin 18): susceptibility, ISO PMID:24446726
- Il1rn (interleukin 1 receptor antagonist): severity, ISO PMID:8077705
- Il2 (interleukin 2): IMP PMID:16297194; ISO PMID:3261574
- Il2ra (interleukin 2 receptor, alpha chain): ISO from CTD PMID:20596022
- Kdm1a (lysine (K)-specific demethylase 1A): ISO PMID:21936853
- Kdm4a (lysine (K)-specific demethylase 4A): ISO PMID:21936853
- Kdm4b (lysine (K)-specific demethylase 4B): ISO PMID:21936853
- Kdm4c (lysine (K)-specific demethylase 4C): ISO PMID:21936853
- Kdm5a (lysine demethylase 5A): ISO PMID:21936853
- Mx1 (MX dynamin-like GTPase 1): onset, ISO PMID:10942113
- Nfkb1 (nuclear factor of kappa light polypeptide gene enhancer in B cells 1, p105): ISO from ClinVar PMID:25741868
- Notch4 (notch 4): ISO PMID:12589427
- Prdx5 (peroxiredoxin 5): ISO from CTD PMID:20596022
- Ptpn22 (protein tyrosine phosphatase, non-receptor type 22 (lymphoid)): severity, ISO PMID:16829308
- Raet1d (retinoic acid early transcript delta): ISO from CTD PMID:20596022
- Stx17 (syntaxin 17): ISO from CTD PMID:20596022
- Trps1 (transcriptional repressor GATA binding 1): ISO from ClinVar PMID:11112658
- Ulbp3 (UL16 binding protein 3): ISO from CTD PMID:20596022

Further genes annotated to more specific terms (7):
- Asxl3 (ASXL transcriptional regulator 3)
- Atp1a3 (ATPase, Na+/K+ transporting, alpha 3 polypeptide)
- Cd3g (CD3 antigen, gamma polypeptide)
- Ghsr (growth hormone secretagogue receptor)
- Slc6a8 (solute carrier family 6 (neurotransmitter transporter, creatine), member 8)
- Trp63 (transformation related protein 63)
- Ugp2 (UDP-glucose pyrophosphorylase 2)
